CRD-mediated mRNA stability complex
Bos taurus, Gene Ontology annotations

A protein complex that binds to, and promotes stabilization of, mRNA molecules containing the coding region instability determinant (CRD). In human, it may consist of IGF2BP1, HNRNPU, SYNCRIP/HNRNPQ, YBX1, and DHX9.

Identifier: GO:0070937
Synonyms: coding-region determinant of instability-mediated mRNA stability complex; coding-region instability determinant -mediated mRNA stability complex
Parent terms: is a intracellular protein-containing complex
Aspect: cellular component
Evidence codes: IBA biological aspect of ancestor; IEA electronic annotation; ISS sequence or structural similarity

Genes annotated directly (3):
- DHX9 (DExH-box helicase 9): part of, IEA; ISS
- SYNCRIP (synaptotagmin binding cytoplasmic RNA interacting protein): part of, IEA
- CSDE1 (cold shock domain containing E1): part of, IBA; IEA
